# MP:0008227 absent anterior commissure

Organism: Mus musculus
Source: Enrichr library MGI Mammalian Phenotype 2017
Set type: genes associated with a phenotype

Genes (13):
Arhgap35 Bhlhe22 Celsr3 Draxin Epha4 Fbxo45 Fzd3 Gli3 Klf7 Map3k12 Mycbp2 Tmem67 Tubb2b
